Organism: Escherichia coli K-12
Source: Gene Ontology annotations
Aspect: cellular component
Evidence codes: EXP inferred from experiment; IBA biological aspect of ancestor; IDA direct assay; IEA electronic annotation; IMP mutant phenotype; RCA reviewed computational analysis

Genes annotated directly (9):
- fimA (type 1 fimbriae major subunit): is active in, IBA | located in, IEA; RCA PMID:6147250
- yehD (putative fimbrial protein YehD): is active in, IBA | located in, IDA PMID:20345943; IEA
- ybgD (putative fimbrial protein YbgD): is active in, IBA | located in, IEA; RCA PMID:20345943
- fimH (type 1 fimbriae D-mannose specific adhesin): is active in, IBA | located in, EXP PMID:1971261; IMP PMID:7892228; IEA
- yadN (putative fimbrial protein YadN): is active in, IBA | located in, IMP PMID:27696649; IEA
- csgB (curlin, minor subunit): located in, IDA PMID:9312041; IEA
- yadC (fimbrial tip-adhesin YadC): is active in, IBA | located in, IMP PMID:27696649; IEA
- yadK (putative fimbrial protein YadK): is active in, IBA | located in, IMP PMID:20345943; IEA
- elfA (putative laminin-binding fimbrial subunit): is active in, IBA | located in, IDA PMID:20345943; IEA

Genes annotated directly: is active in, IBA | located in, IEA (21):
elfG, fimF, fimG, fimI, sfmA, sfmF, sfmH, yadL, yadM, ycbU, ycbV, ydeQ, ydeR, ydeS, yfcP, yfcQ, yfcR, yfcV, ygiL, yraH, yraK

Genes annotated directly: located in, IEA (7):
curlin, ecpA, ecpD, ppdD, ybgO, yehA, yqiI

Further genes annotated to more specific terms (1):
eutJ

GO term: pilus
A proteinaceous hair-like appendage on the surface of bacteria ranging from 2-8 nm in diameter.
Identifier: GO:0009289
Synonyms: fimbria; fimbriae; fimbrium; pili
Parent terms: is a cell projection
Child terms with annotated genes: pilus tip (3); type IV pilus (2)
